NONHSAG053717
Homo sapiens, miEAA, NPInter mature

microRNAs (7):
hsa-miR-1197, hsa-miR-154-3p, hsa-miR-193b-3p, hsa-miR-223-3p, hsa-miR-487a-3p, hsa-miR-539-3p, hsa-miR-6835-3p
